Organism: Drosophila melanogaster
Source: Gene Ontology annotations
Aspect: biological process
Evidence codes: IGI genetic interaction

Genes annotated directly (2):
- Capr (Caprin): involved in, IGI with Fmr1 PMID:21068064
- Fmr1 (Fragile X messenger ribonucleoprotein 1): involved in, IGI with Capr PMID:21068064

GO term: negative regulation of mitotic cell cycle, embryonic
Any process that stops, prevents or reduces the rate or extent of progression through the embryonic mitotic cell cycle.
Identifier: GO:0045976
Synonyms: down regulation of progression through embryonic mitotic cell cycle; down-regulation of progression through embryonic mitotic cell cycle; downregulation of progression through embryonic mitotic cell cycle; negative regulation of embryonic mitotic cell cycle; negative regulation of embryonic mitotic cell cycle progression; negative regulation of progression through embryonic mitotic cell cycle
Parent terms: is a regulation of mitotic cell cycle, embryonic; is a negative regulation of mitotic cell cycle
Regulates: negatively regulates mitotic cell cycle, embryonic
